Disease: disseminated superficial actinic porokeratosis
Species: Homo sapiens
Database: GenCC gene-disease validity submissions
Identifier: MONDO:0019212

Genes (5):
- FDPS (farnesyl diphosphate synthase): supportive (autosomal dominant, Orphanet) PMID:26202976
- MVD (mevalonate diphosphate decarboxylase): supportive (autosomal dominant, Orphanet) PMID:26202976
- MVK (mevalonate kinase): supportive (autosomal dominant, Orphanet) PMID:22983302 PMID:26202976
- SART3 (spliceosome associated factor 3, U4/U6 recycling protein): moderate (autosomal dominant, Ambry Genetics)
- SLC17A9 (solute carrier family 17 member 9): supportive (autosomal dominant, Orphanet) PMID:25180256
